microRNA set: beta-catenin destruction complex disassembly (GO:1904886)
Species: Homo sapiens
Database: miEAA, GO Annotations indirect mature

microRNAs (102):
hsa-let-7a-3p, hsa-let-7b-3p, hsa-let-7f-1-3p, hsa-let-7f-2-3p, hsa-miR-1185-1-3p, hsa-miR-1185-2-3p, hsa-miR-1246, hsa-miR-125b-5p, hsa-miR-1260b, hsa-miR-1277-5p, hsa-miR-129-1-3p, hsa-miR-1297, hsa-miR-1305, hsa-miR-142-5p, hsa-miR-148b-5p, hsa-miR-150-5p, hsa-miR-155-5p, hsa-miR-15a-5p, hsa-miR-15b-5p, hsa-miR-16-5p, hsa-miR-17-5p, hsa-miR-182-5p, hsa-miR-183-5p, hsa-miR-190a-3p, hsa-miR-1910-5p,
hsa-miR-1915-3p, hsa-miR-192-5p, hsa-miR-195-5p, hsa-miR-199a-5p, hsa-miR-203a-3p, hsa-miR-2116-3p, hsa-miR-215-5p, hsa-miR-22-3p, hsa-miR-224-5p, hsa-miR-26a-1-3p, hsa-miR-26a-5p, hsa-miR-26b-5p, hsa-miR-27a-3p, hsa-miR-29a-3p, hsa-miR-29a-5p, hsa-miR-29b-3p, hsa-miR-29c-3p, hsa-miR-3065-3p, hsa-miR-3168, hsa-miR-320a-3p, hsa-miR-33a-3p, hsa-miR-340-5p, hsa-miR-346, hsa-miR-34a-3p, hsa-miR-3606-3p,
hsa-miR-369-3p, hsa-miR-374a-5p, hsa-miR-374b-5p, hsa-miR-377-3p, hsa-miR-383-3p, hsa-miR-409-3p, hsa-miR-409-5p, hsa-miR-410-3p, hsa-miR-425-5p, hsa-miR-4465, hsa-miR-4643, hsa-miR-4713-5p, hsa-miR-4726-3p, hsa-miR-4733-5p, hsa-miR-4769-3p, hsa-miR-4789-5p, hsa-miR-498-5p, hsa-miR-501-5p, hsa-miR-5011-5p, hsa-miR-513a-3p, hsa-miR-513c-3p, hsa-miR-532-3p, hsa-miR-548c-3p, hsa-miR-5584-3p, hsa-miR-5590-3p,
hsa-miR-5590-5p, hsa-miR-562, hsa-miR-5683, hsa-miR-5692b, hsa-miR-5692c, hsa-miR-5697, hsa-miR-6083, hsa-miR-615-3p, hsa-miR-616-5p, hsa-miR-629-3p, hsa-miR-6764-5p, hsa-miR-6787-3p, hsa-miR-6817-5p, hsa-miR-6840-3p, hsa-miR-6867-3p, hsa-miR-6874-3p, hsa-miR-744-5p, hsa-miR-769-5p, hsa-miR-8064, hsa-miR-8485, hsa-miR-877-3p, hsa-miR-9-5p, hsa-miR-92a-3p, hsa-miR-942-5p, hsa-miR-96-5p,
hsa-miR-98-3p, hsa-miR-99b-3p
